# abnormal plasma membrane morphology

Organism: Mus musculus
Source: Mouse Genome Informatics, Mammalian Phenotype annotations of single-gene genotypes

any structural anomaly of the semi-permeable membrane that encloses the cytoplasm of a cell

Genes whose perturbation gives this phenotype (10):
- Apoe (apolipoprotein E): Apoe<tm1(APOE_i4)Sfu>/Apoe<tm1(APOE_i4)Sfu> PMID:11930145
- Cavin2 (caveolae associated 2): Cavin2<tm1(KOMP)Vlcg>/Cavin2<tm1(KOMP)Vlcg> PMID:23652019
- Cdk5rap2 (CDK5 regulatory subunit associated protein 2): Cdk5rap2<Gt(RRF465)Byg>/Cdk5rap2<Gt(RRF465)Byg> PMID:20627074
- Dmd (dystrophin, muscular dystrophy): Dmd<tm1Mok>/Dmd<tm1Mok> PMID:11432672; Dmd<tm1Mok>/Y PMID:11432672
- Glrx (glutaredoxin): Glrx<tm3Ysh>/Glrx<tm3Ysh> PMID:18586881
- Mpp4 (membrane protein, palmitoylated 4 (MAGUK p55 subfamily member 4)): Mpp4<tm1Wij>/Mpp4<tm1Wij> PMID:16520334
- Piga (phosphatidylinositol glycan anchor biosynthesis, class A): Piga<tm2Tak>/Y PMID:8611683
- Pik3c2a (phosphatidylinositol-4-phosphate 3-kinase catalytic subunit type 2 alpha): Pik3c2a<tm1Bvan>/Pik3c2a<+> PMID:26109204
- Tjp2 (tight junction protein 2): Tjp2<tm1Whun>/Tjp2<tm1Whun> PMID:18172007
- Ugcg (UDP-glucose ceramide glucosyltransferase): Ugcg<tm1Rlp>/Ugcg<tm2Rlp> PMID:10430909

Further genes annotated to more specific terms (5):
Cav1, Cav3, Cavin1, fm, Npc1

Identifier: MP:0003950
Synonyms: abnormal cell membrane morphology
Parent terms: is a abnormal cell morphology
Child terms with annotated genes: absent caveolae (3); abnormal plasma membrane sphingolipid content (2)
